mmu-miR-211-3p
Mus musculus, DIANA-TarBase v9

Targets supported by HITS-CLIP (4):
- Adamts6 (ADAM metallopeptidase with thrombospondin type 1 motif 6)
- Gimap7 (GTPase, IMAP family member 7)
- Rasal2 (RAS protein activator like 2)
- Wdr82 (WD repeat domain containing 82)
